# MP_BIFID_URETER

Organism: Mus musculus
Source: MSigDB 2026.2.Mm, Mammalian Phenotype Ontology

two ureters join before draining into the urinary bladder; a duplex kidney with a bifid renal pelvis or bifid ureter ensues when a single ureteral bud bifurcates before the ampulla bifurcates

Members (12):
1700067K01Rik, Adamts3, B9d2, Bmp4, Cyfip2, Dlg1, Foxc1, Myo9a, Pax2, Rpgrip1l, Sh3pxd2a, Traf6

Exact source: MP:0003584
